Histiocytosis
Homo sapiens, Harmonizome dataset DISEASES Text-mining Gene-Disease Association Evidence Scores 2025

A lymphatic system disease that is characterized by an excessive number of histiocytes. (Human Disease Ontology, DOID_3405)

Set type: disease
Association: gene-disease associations from automated text-mining of biomedical literature
Measurement: association by text-mining

Genes (317):
CD1A, CD1E, CD1B, CD1C, CD1D, CD207, CD68, BRAF, CD163, MAP2K1, ARAF, SLC29A3, TNFRSF8, NRAS, ALK, CD34, FSCN1, IFNA17, IFNA7, IFNA5, IFNA16, IFNA21, IFNA14, IFNA6, IFNA10,
IFNA8, IFNA4, IFNA13, IFNA1, IFNA2, CD4, CR2, KRAS, NF1, CRP, PGM1, KIF5B, ETV3, PTPRC, UNC13D, CD8A, KIT, CR1, ITGAX, S100A9, FLCN, STX11, FUT4, NCAM1, TNF,
CD5, STXBP2, PAX5, IL6, IFNG, SDC1, CD79A, AVP, SERPINA3, CSF2, IL1B, MPO, SPN, SERPINA1, CSF1R, IL1A, PECAM1, LOC102723407, POMC, CD19, IL3RA, VEGFD, PRL, MME, CD2,
CD99, PIK3CA, MTOR, TP53, MAP3K1, IL10, MIGA1, ALB, GPT, CCND1, SH2D1A, CD7, CD38, CD99L2, CD33, MAP2K2, PRF1, IL2, IL4, NTRK1, CDKN2A, IL17A, CD83, LYST, TNFSF11,
RPH3A, CSF1, RAF1, BCL2, ACE, ITGB2, EWSR1, BCL6, PDGFRB, IL1RN, ITGAM, FCGR3B, PTPN11, SOX10, FCGR3A, IGF1, NCOA2, TGFB1, CCL2, AFP, RNF11, EGFR, AKT1, TSC2, MYOG,
FLT3, CCR7, ERBB3, SYP, ASXL1, CD274, SMARCB1, IL3, TET2, RET, CXCL8, KRT7, LAMP3, RAB27A, KIAA1549, ANPEP, HRAS, B2M, CSF3, ETV6, EML4, ZBTB46, TPM3, ABL1, PDGFRA,
PRTN3, EIF2AK3, PDPN, JAK2, IL18, CD52, PTEN, ROS1, PIK3CG, ALPP, MYOM2, F3, PIK3CD, MSR1, IL5, SPP1, GPT2, CD22, HAVCR1, F2, ACR, CD86, FOXP3, GFAP, PIK3CB,
SRSF2, NF2, CD40LG, SFTPC, CDH1, WT1, CXCL10, ERBB2, IL13, CXCL9, XIAP, OAT, NPM1, GZMB, CPQ, AIF1, PTH, DNTT, CTLA4, ENO2, TIA1, PXDN, CD40, PXDNL, MAPK1,
STX19, SPI1, IRF4, MITF, CCL20, PROP1, CD80, DNMT3A, CLTC, TRH, TNFRSF11B, GNRH1, MAPK3, BCR, NTRK3, TERT, FCGR1A, KRT20, IDH2, SPRED1, CCR6, TBX19, IL7, RUNX1, CCL5,
ABCA3, CLEC4C, ACE2, IL2RA, IFNGR1, MYC, PDCD1, CCL3, CTSK, CD27, LPIN2, MYD88, ITGAE, CCRL2, BTK, AR, IDH1, ITGAD, NKX2-1, CCL19, NOTCH1, SALL4, STAT3, U2AF1, STAT6,
AGAP3, CTNNB1, AP3B1, UCHL1, MB, LMNA, MDM2, MUC1, INS, HP, PSMA7, SETBP1, GHRH, KMT2D, CEACAM5, BATF3, FAS, GATA2, FIP1L1, CCL4, TG, LYVE1, STAT1, TSC1, MAN2C1,
LY75, LY75-CD302, KITLG, CALB2, JAG2, BCL2L1, B3GAT1, JAK3, EZH2, SIGLEC1, CXCR4, ACP5, STAB1, CALR, KMT2A, IGLON5, CKM, FGFR3, CCL11, CCL17, CKMT2, CKMT1B, CKB, FLT3LG, MYOD1,
CDK4, CD209, USP6, GNAS, CD58, MAP3K15, TLR7, TFE3, NLRC4, PSTPIP2, MYCN, IRF8, MMP12, SLC29A1, ENTPD2, KRT5, PAX8
